Structure: retinal rod cell
Species: Danio rerio
Database: Alliance of Genome Resources curated wild-type expression
Description: One of the two photoreceptor cell types of the vertebrate retina. In rods the photopigment is in stacks of membranous disks separate from the outer cell membrane. Rods are more sensitive to light than cones, but rod mediated vision has less spatial and temporal resolution than cone vision.
Identifier: ZFA:0009275
Synonyms: retinal rod cells
Parent terms: is a eye photoreceptor cell
Aspect: zebrafish anatomy

Genes expressed here (45):
- kif17 (kinesin family member 17): (Adult, immunohistochemistry) PMID:18304522
- rcvrna (recoverin a): (Adult, immunohistochemistry) PMID:33385424
- rhol (rhodopsin, like): (Juvenile:Days 30-44, RNA in situ) PMID:29422031; (Larval:Days 14-20, RNA in situ) PMID:29422031; 1 more
- dre-mir-183 (microRNA 183): (Larval:Protruding-mouth, RNA in situ) PMID:15919954; (Larval:Days 7-13, RNA in situ) PMID:15919954; 1 more
- nr2e3 (nuclear receptor subfamily 2, group E, member 3): (Larval:Protruding-mouth, immunohistochemistry) PMID:15634773; (Adult, immunohistochemistry) PMID:15634773; 1 more
- gnat1 (G protein subunit alpha transducin 1): (Adult, RT-PCR) PMID:34813793; (Adult, RT-PCR) PMID:30765521; 7 more
- crb2a (crumbs cell polarity complex component 2a): (Adult, immunohistochemistry) PMID:32817065
- crx (cone-rod homeobox): (Larval:Protruding-mouth, RNA in situ) PMID:25010521; (Larval:Protruding-mouth, RNA in situ) PMID:18816851; 1 more
- opn1sw2 (opsin 1 (cone pigments), short-wave-sensitive 2): (Larval:Days 7-13, immunohistochemistry) PMID:32169084
- gnb1b (G protein subunit beta 1b): (Adult, RNA in situ) PMID:25806532
- otx2b (orthodenticle homeobox 2b): (Larval:Protruding-mouth, RNA in situ) PMID:16938888
- mdka (midkine a): (Adult, immunohistochemistry) PMID:25803551; (Larval:Days 21-29, immunohistochemistry) PMID:25803551; 1 more
- six3b (SIX homeobox 3b): (Adult, RT-PCR) PMID:30765521
- rx1 (retinal homeobox gene 1): (Larval:Protruding-mouth, RNA in situ) PMID:18816851
- gnb1a (G protein subunit beta 1a): (Adult, RNA in situ) PMID:25806532
- aipl1 (AIP like 1 HSP90 co-chaperone): (Adult, RNA in situ) PMID:28378769
- eys (EGF-like photoreceptor maintenance factor): (Juvenile:Days 45-89, immunohistochemistry) PMID:27737822
- gjd2b (gap junction protein delta 2b): (Hatching:Pec-fin, RNA-seq) PMID:34083742; (Larval:Day 5, RNA-seq) PMID:34083742; 3 more
- gngt1 (G protein subunit gamma transducin 1): (Larval:Day 5, RNA in situ) PMID:28855254; (Adult, RNA in situ) PMID:25806532
- rho (rhodopsin): (Larval:Day 4, immunohistochemistry) PMID:21816947; (Larval:Day 4, immunohistochemistry) PMID:25144710; 49 more
- grk1a (G protein-coupled receptor kinase 1 a): (Adult, immunohistochemistry) PMID:33385424; (Adult, RT-PCR) PMID:30765521; 1 more
- pde6a (phosphodiesterase 6A, cGMP-specific, rod, alpha): (Adult, RT-PCR) PMID:31855667
- dre-mir-96 (microRNA 96): (Larval:Day 5, RNA in situ) PMID:15919954
- impdh1a (inosine monophosphate dehydrogenase 1a): (Adult, immunohistochemistry) PMID:34813793
- arr3a (arrestin 3a, retinal (X-arrestin)): (Larval:Protruding-mouth, immunohistochemistry) PMID:26180064
- guca1c (guanylate cyclase activator 1C): (Adult, immunohistochemistry) PMID:32422965
- rx2 (retinal homeobox gene 2): (Larval:Protruding-mouth, RNA in situ) PMID:18816851
- ift88 (intraflagellar transport 88 homolog): (Larval:Day 4, immunohistochemistry) PMID:18492793
- samd7 (sterile alpha motif domain containing 7): (Larval:Day 4, RNA-seq) PMID:39531499
- pcdh15b (protocadherin-related 15b): (Larval:Days 14-20, immunohistochemistry) PMID:41995082; (Juvenile:Days 30-44, immunohistochemistry) PMID:41995082; 2 more
- six3a (SIX homeobox 3a): (Adult, RT-PCR) PMID:30765521
- ush2a (Usher syndrome 2A (autosomal recessive, mild)): (Adult, immunohistochemistry) PMID:29777677
- ubap1lb (ubiquitin associated protein 1-like b): (Larval:Protruding-mouth, RNA in situ) PMID:38293907
- gjd2a: (Hatching:Long-pec, RNA-seq) PMID:34083742; (Larval:Day 4, RNA-seq) PMID:34083742; 3 more
- pde6b (phosphodiesterase 6B, cGMP-specific, rod, beta): (Adult, RT-PCR) PMID:31855667
- neurod1 (neuronal differentiation 1): (Larval:Protruding-mouth, RNA in situ) PMID:18816851; (Larval:Protruding-mouth, RNA in situ) PMID:25010521; 1 more
- pde6ga (phosphodiesterase 6G, cGMP-specific, rod, gamma, paralog a): (Adult, RT-PCR) PMID:27296292; (Adult, RT-PCR) PMID:31855667; 1 more
- cadm2b (cell adhesion molecule 2b): (Adult, RNA in situ) PMID:18095341
- rp2 (RP2 activator of ARL3 GTPase): (Larval:Day 4, immunohistochemistry) PMID:21738648; (Adult, immunohistochemistry) PMID:26034134; 1 more
- gatd3l (glutamine amidotransferase class 1 domain containing 3, like): (Adult, RT-PCR) PMID:34813793
- pde6gb (phosphodiesterase 6G, cGMP-specific, rod, gamma, paralog b): (Adult, RT-PCR) PMID:31855667; (Adult, RT-PCR) PMID:27296292; 2 more
- grm6b (glutamate metabotropic receptor 6b): (Adult, RNA in situ) PMID:39475940
- opn1lw1 (opsin 1 (cone pigments), long-wave-sensitive, 1): (Larval:Day 4, immunohistochemistry) PMID:32169084
- grm6a (glutamate metabotropic receptor 6a): (Adult, immunohistochemistry) PMID:39475940
- six6a (SIX homeobox 6a): (Adult, RT-PCR) PMID:30765521
